Organism: Mus musculus
Source: CellMarker 2.0
Tissue: Breast
Condition: PyMT tumor

Marker genes (11):
- Cd52 (CD52 antigen): experiment (PMID 33852842)
- Fyb1 (FYN binding protein 1): experiment (PMID 33852842)
- Gvin4 (GTPase, very large interferon inducible, family member 4): experiment (PMID 33852842)
- Laptm5 (lysosomal-associated protein transmembrane 5): experiment (PMID 33852842)
- P2ry10 (purinergic receptor P2Y, G-protein coupled 10): experiment (PMID 33852842)
- Ptprc (protein tyrosine phosphatase receptor type C): experiment (PMID 33852842)
- Rgs1 (regulator of G-protein signaling 1): experiment (PMID 33852842)
- Srgn (serglycin): experiment (PMID 33852842)
- Stk17b (serine/threonine kinase 17b (apoptosis-inducing)): experiment (PMID 33852842)
- Trbc2 (T cell receptor beta, constant 2): experiment (PMID 33852842)
- Vps37b (vacuolar protein sorting 37B): experiment (PMID 33852842)

Cell type: Immune cell, Breast, PyMT tumor
Cell Ontology: CL:0000738
Papers: Single-cell transcriptomics reveals involution mimicry during the specification of the basal breast cancer subtype. Cell reports 2021 (PMID 33852842)
